Organism: Homo sapiens
Source: Probes & Drugs

Targets (5):
- ALDH1A1 (aldehyde dehydrogenase 1 family member A1): biochemical pActivity 4.6
- KMT2A (lysine methyltransferase 2A): biochemical pActivity 4.95
- LMNA (lamin A/C): biochemical pActivity 4.7
- MEN1 (menin 1): biochemical pActivity 4.95
- TP53 (tumor protein p53): biochemical pActivity 7.5

Compound: PD226777
